Organism: Xenopus tropicalis
Source: Alliance of Genome Resources disease annotations
Evidence codes: IEA electronic annotation

Associated genes (1):
- LOC116408818 (parathyroid hormone 4-like): marker via orthology, IEA based on Pth (Rno)

Further genes annotated to more specific terms (20):
clcn5, fam20c, fgf2, fgf23, fgf23.2, galnt3, golgb1, kl, nherf1, nherf2, nherf4, pdzk1, pgap2, pgap3, phex, pigo, pigv, pigw, pigy, slc34a3

Disease: phosphorus metabolism disease
Disorders in the processing of phosphorus in the body: its absorption, transport, storage, and utilization.
Identifier: DOID:2485
Synonyms: disorder of phosphorus metabolism; phosphorus disorder; phosphorus metabolism disorder
Parent terms: is a disease of metabolism; is a mineral metabolism disease
Child terms with annotated genes: hypophosphatemia (11); hyperphosphatemia (6); hyperphosphatasia with impaired intellectual development syndrome (6)
